GO term: negative regulation of mating-type specific transcription, DNA-templated
Species: Saccharomyces cerevisiae S288C
Database: Gene Ontology annotations
Description: Any mating-type specific process that stops, prevents or reduces the rate of cellular DNA-templated transcription.
Identifier: GO:0045894
Synonyms: down regulation of transcription, mating-type specific; down-regulation of transcription, mating-type specific; downregulation of transcription, mating-type specific; negative regulation of mating-type specific transcription, DNA-dependent
Parent terms: is a regulation of mating-type specific transcription, DNA-templated; is a negative regulation of DNA-templated transcription
Aspect: biological process
Evidence codes: NAS non-traceable author statement

Genes annotated directly (3):
- STE12 (homeodomain family transcription factor STE12): involved in, NAS PMID:16782869
- DIG1 (Dig1p): involved in, NAS PMID:16782869
- DIG2 (Dig2p): involved in, NAS PMID:16782869

Complexes and other annotated entities (1):
- Ste12/Dig1/Dig2 transcription regulation complex: involved in, NAS PMID:16782869
